# crlf1

Organism: Homo sapiens
Source: Harmonizome dataset GeneRIF Biological Term Annotations
Set type: biological term
Association: gene-biological term associations from literature-supported statements describing functions of genes
Measurement: association by literature curation

cytokine receptor-like factor 1. This gene encodes a member of the cytokine type I receptor family. The protein forms a secreted complex with cardiotrophin-like cytokine factor 1 and acts on cells expressing ciliary neurotrophic factor receptors. The complex can promote survival of neuronal cells. Mutations in this gene result in Crisponi syndrome and cold-induced sweating syndrome. [provided by RefSeq, Oct 2009] (NCBI Entrez Gene Database, 9244)

Genes (4):
- CRLF1 (cytokine receptor like factor 1)
- JAK2 (Janus kinase 2)
- JAK1 (Janus kinase 1)
- IL6ST (interleukin 6 cytokine family signal transducer)
